GO term: peptidyl-dipeptidase inhibitor activity
Species: Macaca mulatta
Database: Gene Ontology annotations
Description: Binds to and stops, prevents or reduces the activity of a peptidyl-dipeptidase. Peptidyl-dipeptidase activity catalyzes the release of C-terminal dipeptides from a polypeptide chain.
Identifier: GO:0060422
Parent terms: is a peptidase inhibitor activity
Aspect: molecular function
Evidence codes: IEA electronic annotation

Genes annotated directly (1):
- GPC3 (glypican 3): enables, IEA
